Organism: Drosophila melanogaster
Source: Gene Ontology annotations
Aspect: biological process
Evidence codes: IBA biological aspect of ancestor; IMP mutant phenotype

Genes annotated directly (5):
- CG45067 (uncharacterized protein): involved in, IBA
- chp (chaoptin): involved in, IMP PMID:26002102
- Myo61F (Myosin 61F): involved in, IMP PMID:17855510
- PQBP1 (Poly-glutamine tract binding protein 1): involved in, IMP PMID:26002102
- promL (prominin-like): involved in, IMP PMID:34890558; IBA

Further genes annotated to more specific terms (4):
psd, ck, sn, Cad99C

GO term: microvillus organization
A process that is carried out at the cellular level which results in the assembly, arrangement of constituent parts, or disassembly of a microvillus, a thin cylindrical membrane-covered projection on the surface of a cell.
Identifier: GO:0032528
Synonyms: microvillus organisation
Parent terms: is a plasma membrane bounded cell projection organization
Child terms with annotated genes: microvillus assembly (1); follicle cell microvillus organization (3)
